# amelogenesis imperfecta type 1J

Organism: Mus musculus
Source: Alliance of Genome Resources disease annotations
Evidence codes: IEA electronic annotation

An amelogenesis imperfecta that has material basis in homozygous mutation in the ACPT on chromosome 19q13.

Associated genes (1):
- Acp4 (acid phosphatase 4): implicated via orthology, IEA based on ACP4 (Hsa)

Identifier: DOID:0080953
Synonyms: ACP4-RELATED CONDITION; AI1J; Amelogenesis Imperfecta Type IJ
Parent terms: is a autosomal recessive disease; is a amelogenesis imperfecta
